Organism: Mus musculus
Source: Enrichr library Azimuth 2023
Set type: marker genes of a cell type
Resource: https://azimuth.hubmapconsortium.org/

Genes (9):
- Bmp6 (bone morphogenetic protein 6)
- Bnc2 (basonuclin zinc finger protein 2)
- Cped1 (cadherin-like and PC-esterase domain containing 1)
- Dapl1 (death associated protein-like 1)
- Igfbp3 (insulin-like growth factor binding protein 3)
- Ptgds (prostaglandin D2 synthase (brain))
- Slc7a11 (solute carrier family 7 (cationic amino acid transporter, y+ system), member 11)
- Slc7a14 (solute carrier family 7 (cationic amino acid transporter, y+ system), member 14)
- Sptssb (serine palmitoyltransferase, small subunit B)

Gene list: Mouse Motor Cortex-cluster-vascular Lepotomeningeal Cell 7
